Organism: Mus musculus
Source: Gene Ontology annotations
Aspect: biological process
Evidence codes: IEA electronic annotation; ISO sequence orthology; ISS sequence or structural similarity

Genes annotated directly (3):
- Apoe (apolipoprotein E): involved in, IEA; ISO
- App (amyloid beta precursor protein): acts upstream of, ISO
- Clu (clusterin): involved in, ISS; IEA; ISO

Further genes annotated to more specific terms (16):
- Lrp1 (low density lipoprotein receptor-related protein 1)
- Abca7 (ATP-binding cassette, sub-family A member 7)
- Srf (serum response factor)
- Pla2g3 (phospholipase A2, group III)
- Trem2 (triggering receptor expressed on myeloid cells 2)
- Myocd (myocardin)
- Il4 (interleukin 4)
- Tnf (tumor necrosis factor)
- Lrpap1 (low density lipoprotein receptor-related protein associated protein 1)
- Ifng (interferon gamma)
- Ifngr1 (interferon gamma receptor 1)
- Rock1 (Rho-associated coiled-coil containing protein kinase 1)
- Hmgcr (3-hydroxy-3-methylglutaryl-Coenzyme A reductase)
- Srebf2 (sterol regulatory element binding factor 2)
- Cyp51 (cytochrome P450, family 51)
- Ttpa (tocopherol (alpha) transfer protein)

GO term: regulation of amyloid-beta clearance
Any process that modulates the frequency, rate or extent of amyloid-beta clearance.
Identifier: GO:1900221
Synonyms: regulation of beta-amyloid clearance
Parent terms: is a regulation of multicellular organismal process
Regulates: regulates amyloid-beta clearance
Child terms with annotated genes: negative regulation of amyloid-beta clearance (10); positive regulation of amyloid-beta clearance (7)
